serine/threonine protein kinase complex
Danio rerio, Gene Ontology annotations

A protein complex which is capable of protein serine/threonine kinase activity.

Identifier: GO:1902554
Parent terms: is a protein kinase complex
Child terms with annotated genes: cyclin-dependent protein kinase holoenzyme complex (27); cAMP-dependent protein kinase complex (7); protein kinase CK2 complex (3); phosphorylase kinase complex (2); IkappaB kinase complex (3); protein kinase 5 complex (2); Dbf4-dependent protein kinase complex (1); carboxy-terminal domain protein kinase complex (9); activin receptor complex (5); Atg1/ULK1 kinase complex (4)
Aspect: cellular component
Evidence codes: IBA biological aspect of ancestor

Genes annotated directly (1):
- strada (STE20 related adaptor alpha): part of, IBA

Further genes annotated to more specific terms (54):
- prkar1aa (protein kinase, cAMP-dependent, regulatory, type I, alpha (tissue specific extinguisher 1) a)
- cdk19 (cyclin dependent kinase 19)
- ccnk (cyclin K)
- cdkn1a (cyclin dependent kinase inhibitor 1A)
- ccna1 (cyclin A1)
- cdk9 (cyclin dependent kinase 9)
- ercc3 (ERCC excision repair 3, TFIIH core complex helicase subunit)
- ccnjl (cyclin J like)
- phka2 (phosphorylase kinase, alpha 2 (liver))
- gtf2h5 (general transcription factor IIH subunit 5)
- smcr8b (Smith-Magenis syndrome chromosome region, candidate 8b)
- csnk2b (casein kinase 2, beta polypeptide)
- acvr1ba (activin A receptor type 1Ba)
- cdk12 (cyclin dependent kinase 12)
- cdk8 (cyclin dependent kinase 8)
- atg101 (autophagy related 101)
- atg13 (ATG13 autophagy related 13 homolog (S. cerevisiae))
- ccnh (cyclin H)
- prkx (protein kinase X-linked)
- prkar1b (protein kinase, cAMP-dependent, regulatory, type I, beta)
- cks2 (CDC28 protein kinase regulatory subunit 2)
- acvr1c (activin A receptor type 1C)
- ccni2 (cyclin I family, member 2)
- ccnt1 (cyclin T1)
- tgfbr2l (transforming growth factor beta receptor-like)
- csnk2a2b (casein kinase 2 alpha 2b)
- phkg1b (phosphorylase kinase, gamma 1b (muscle))
- rb1cc1 (RB1-inducible coiled-coil 1)
- gtf2h3 (general transcription factor IIH subunit 3)
- prkar2aa (protein kinase, cAMP-dependent, regulatory, type II, alpha A)
- cdk5r1b (cyclin dependent kinase 5, regulatory subunit 1b (p35))
- ccnp (cyclin P)
- prkacaa (protein kinase, cAMP-dependent, catalytic, alpha, genome duplicate a)
- cdk18 (cyclin dependent kinase 18)
- ccne1 (cyclin E1)
- acvr2bb (activin A receptor type 2Bb)
- ikbkb (inhibitor of nuclear factor kappa B kinase subunit beta)
- cdk15 (cyclin dependent kinase 15)
- ccnt2a (cyclin T2a)
- acvr1bb (activin A receptor type 1Bb)
- cdk17 (cyclin dependent kinase 17)
- ccnd1 (cyclin D1)
- si:dkeyp-92c9.2 (si:dkeyp-92c9.2)
- dbf4b (DBF4B-CDC7 kinase regulatory subunit)
- zgc:86598 (zgc:86598)
- cdk13 (cyclin dependent kinase 13)
- cdk6 (cyclin dependent kinase 6)
- chuk (component of inhibitor of nuclear factor kappa B kinase complex)
- cdk16 (cyclin dependent kinase 16)
- cdk14 (cyclin dependent kinase 14)
- akap14 (A-kinase anchoring protein 14)
- ikbkg (inhibitor of nuclear factor kappa B kinase regulatory subunit gamma)
- prkar2b (protein kinase, cAMP-dependent, regulatory, type II, beta)
- ccnf (cyclin F)
